Organism: Homo sapiens
Source: Harmonizome dataset PFOCR Pathway Figure Associations 2024
Set type: pathway
Association: protein-pathway associations extracted from figures in published literature
Measurement: association by literature curation

Genes (29):
MTOR, CX3CR1, CST7, C3, IL33, NDUFA9, CD33, LDHB, TREM2, APOE, CD74, CR1, STAT1, TLR4, CST3, LPL, CSF1R, PKM, PAX6, P2RY13, ATP1A3, SYK, TNF, TLR2, CASP1,
ITGAX, TMEM119, P2RY12, STAT3

Gene list: PMC10528430__F1
Microglial responses in Alzheimer’s Disease (Pathway Figure Optical Character Recognition, )
Study: PMC10528430
Link: https://pfocr.wikipathways.org/figures/PMC10528430__F1.html
